Organism: Mus musculus
Source: Gene Ontology annotations
Aspect: biological process
Evidence codes: IEA electronic annotation; IMP mutant phenotype; ISO sequence orthology

Genes annotated directly (2):
- Actr3 (ARP3 actin-related protein 3): involved in, ISO; IEA
- Dapk3 (death-associated protein kinase 3): involved in, IMP PMID:15096528

GO term: regulation of myosin II filament organization
Any process that modulates the frequency, rate or extent of the assembly, arrangement of constituent parts, or disassembly of a bipolar filament composed of myosin II molecules.
Identifier: GO:0043519
Synonyms: regulation of myosin II filament organisation
Parent terms: is a regulation of actin cytoskeleton organization; is a regulation of supramolecular fiber organization
Regulates: regulates myosin II filament organization
